# deoxyhypusine monooxygenase activity

Organism: Xenopus tropicalis
Source: Gene Ontology annotations
Aspect: molecular function
Evidence codes: IBA biological aspect of ancestor; IEA electronic annotation

Catalysis of the reaction: protein N6-(4-aminobutyl)-L-lysine + donor-H2 + O2 = protein N6-((R)-4-amino-2-hydroxybutyl)-L-lysine + acceptor + H2O.

Genes annotated directly (1):
- dohh (deoxyhypusine hydroxylase): enables, IEA; IBA

Identifier: GO:0019135
Synonyms: deoxyhypusine hydroxylase activity
Parent terms: is a monooxygenase activity; is a oxidoreductase activity, acting on paired donors, with incorporation or reduction of molecular oxygen; is a catalytic activity, acting on a protein
